amacrine cell
Danio rerio, Alliance of Genome Resources curated wild-type expression

Interneuron of the vertebrate retina. They integrate, modulate, and interpose a temporal domain in the visual message presented to the retinal ganglion cells, with which they synapse in the inner plexiform layer.

Identifier: ZFA:0009255
Synonyms: amacrine neuron
Parent terms: is a interneuron; part of retinal inner nuclear layer
Aspect: zebrafish anatomy

Genes expressed here (91):
- adcyap1a (adenylate cyclase activating polypeptide 1a): (Adult, immunohistochemistry) PMID:19235874
- agrn (agrin): (Pharyngula:Prim-25, RNA in situ) PMID:16603149
- atp1b3b (ATPase Na+/K+ transporting subunit beta 3b): (Hatching:Pec-fin, RNA in situ) PMID:16603149
- brd2a (bromodomain containing 2a): (Hatching:Pec-fin, RNA in situ) PMID:18402692
- cabp1a (calcium binding protein 1a): (Larval:Day 5, RNA in situ) PMID:23341937
- cadm2a (cell adhesion molecule 2a): (Adult, RNA in situ) PMID:18095341
- cadm3 (cell adhesion molecule 3): (Adult, RNA in situ) PMID:18095341
- calb2b (calbindin 2b): (Larval:Protruding-mouth, immunohistochemistry) PMID:20549708
- cdh4 (cadherin 4, type 1, R-cadherin (retinal)): (Larval:Protruding-mouth, immunohistochemistry) PMID:15918170
- celsr3 (cadherin, EGF LAG seven-pass G-type receptor 3): (Larval:Day 4, RNA in situ) PMID:21852962; (Larval:Protruding-mouth, RNA in situ) PMID:21852962; 2 more
- chata (choline O-acetyltransferase a): (Larval:Day 6, immunohistochemistry) PMID:20826660
- chrna6 (cholinergic receptor, nicotinic, alpha 6): (Larval:Protruding-mouth, RNA in situ) PMID:19301390
- crhb (corticotropin releasing hormone b): (Adult, RNA in situ) PMID:26528116
- cyria (CYFIP related Rac1 interactor A): (Larval:Protruding-mouth, RNA in situ) PMID:16603149
- dab1b (DAB adaptor protein 1b): (Larval:Protruding-mouth, RNA in situ) PMID:29429939
- egr1 (early growth response 1): (Larval:Day 5, RNA in situ) PMID:23405257; (Larval:Protruding-mouth, RNA in situ) PMID:23405257; 1 more
- elavl3 (ELAV like RNA binding protein 3): (Larval:Protruding-mouth, RNA in situ) PMID:19586528
- ezh2 (enhancer of zeste 2 polycomb repressive complex 2 subunit): (Larval:Days 7-13, RNA in situ) PMID:28887218
- fundc1 (FUN14 domain containing 1): (Hatching:Pec-fin, RNA in situ) PMID:16603149
- gjd2a: (Larval:Day 5, RNA-seq) PMID:34083742; (Larval:Protruding-mouth, RNA-seq) PMID:34083742; 3 more
- gjd2b (gap junction protein delta 2b): (Hatching:Pec-fin, RNA-seq) PMID:34083742; (Larval:Day 5, RNA-seq) PMID:34083742; 3 more
- gnb1b (G protein subunit beta 1b): (Pharyngula:Prim-25, RNA in situ) PMID:16603149
- gnrhr4 (gonadotropin releasing hormone receptor 4): (Adult, RNA in situ) PMID:28400274
- htr1aa (5-hydroxytryptamine receptor 1A a): (Larval:Protruding-mouth, RNA in situ) PMID:18839395
- id2a (inhibitor of DNA binding 2a): (Hatching:Long-pec, RNA in situ) PMID:16252281
- inaa (internexin neuronal intermediate filament protein, alpha a): (Larval:Days 7-13, immunohistochemistry) PMID:27159642; (Adult, immunohistochemistry) PMID:30387501; 2 more
- isl1a (ISL LIM homeobox 1a): (Larval:Protruding-mouth, RNA in situ) PMID:19344499; (Larval:Day 4, immunohistochemistry) PMID:16457994
- islr2 (immunoglobulin superfamily containing leucine rich repeat 2): (Larval:Protruding-mouth, RNA in situ) PMID:26492970
- lhx2b (LIM homeobox 2b): (Larval:Protruding-mouth, RNA in situ) PMID:16436624; (Pharyngula:Prim-15, RNA in situ) PMID:16436624
- lmx1ba (LIM homeobox transcription factor 1, beta a): (Larval:Protruding-mouth, RNA in situ) PMID:23942840
- lmx1bb (LIM homeobox transcription factor 1, beta b): (Larval:Protruding-mouth, RNA in situ) PMID:23942840
- lrp8 (low density lipoprotein receptor-related protein 8, apolipoprotein e receptor): (Larval:Protruding-mouth, RNA in situ) PMID:29429939
- mab21l1 (mab-21-like 1): (Larval:Day 5, RNA in situ) PMID:21360786; (Adult, RNA in situ) PMID:21360786; 1 more
- mdkb (midkine b): (Larval:Day 4, RNA in situ) PMID:19263476; (Adult, RNA in situ) PMID:19263476; 2 more
- meis1b (Meis homeobox 1 b): (Larval:Day 4, RNA in situ) PMID:18216175
- meis2a (Meis homeobox 2a): (Larval:Day 4, RNA in situ) PMID:18216175
- meis2b (Meis homeobox 2b): (Larval:Day 4, RNA in situ) PMID:18216175
- nbeaa (neurobeachin a): (Pharyngula:Prim-25, RNA in situ) PMID:16603149
- neurod1 (neuronal differentiation 1): (Hatching:Long-pec, RNA in situ) PMID:26864484; (Larval:Protruding-mouth, RNA in situ) PMID:17206615; 1 more
- neurod4 (neuronal differentiation 4): (Pharyngula:Prim-25, RNA in situ) PMID:28926578; (Hatching:Long-pec, RNA in situ) PMID:28926578
- ngb (neuroglobin): (Adult, immunohistochemistry) PMID:23481873
- npy (neuropeptide Y): (Larval:Day 5, RNA in situ) PMID:29329911; (Adult, RNA in situ) PMID:10936170
- opn4a (opsin 4a (melanopsin)): (Adult, RNA in situ) PMID:21833582
- opn4b (opsin 4b): (Adult, RNA in situ) PMID:21833582
- opn4xa (opsin 4xa): (Adult, RNA in situ) PMID:21833582
- opn7c (opsin 7, group member c): (Adult, RNA in situ) PMID:26450929
- opn7d (opsin 7, group member d): (Adult, RNA in situ) PMID:26450929
- opn8b (opsin 8, group member b): (Adult, RNA in situ) PMID:26450929
- opn8c (opsin 8, group member c): (Adult, RNA in situ) PMID:26450929
- pak1 (p21 protein (Cdc42/Rac)-activated kinase 1): (Pharyngula:Prim-25, RNA in situ) PMID:16603149
- pax6a (paired box 6a): (Larval:Protruding-mouth, immunohistochemistry); (Larval:Day 5, immunohistochemistry); 5 more
- pax6b (paired box 6b): (Larval:Protruding-mouth, RNA in situ) PMID:16582438; (Larval:Protruding-mouth, RNA in situ) PMID:16938888
- pkd1b (polycystic kidney disease 1b): (Larval:Day 4, RNA in situ) PMID:28271061
- pkd1l1 (polycystin 1 like 1, transient receptor potential channel interacting): (Larval:Day 4, RNA in situ) PMID:28271061
- pkd1l2a (polycystic kidney disease 1 like 2a): (Larval:Day 4, RNA in situ) PMID:28271061
- pkd1l2b (polycystic kidney disease 1 like 2b): (Larval:Day 4, RNA in situ) PMID:28271061
- pkd2l1 (polycystic kidney disease 2-like 1): (Larval:Day 4, RNA in situ) PMID:28271061
- plppr1 (phospholipid phosphatase related 1): (Hatching:Long-pec, RNA in situ) PMID:16603149; (Pharyngula:Prim-25, RNA in situ) PMID:16603149; 1 more
- prdm13 (PR domain containing 13): (Larval:Day 5, RNA-seq) PMID:35390279
- prox1a (prospero homeobox 1a): (Larval:Protruding-mouth, immunohistochemistry) PMID:20549708
- ptf1a (pancreas associated transcription factor 1a): (Larval:Day 5, RNA-seq) PMID:35390279; (Hatching:Long-pec, RNA in situ) PMID:25999792
- pthlha (parathyroid hormone-like hormone a): (Larval:Day 6, RNA in situ) PMID:22761277
- ptmaa (prothymosin alpha a): (Larval:Protruding-mouth, RNA in situ) PMID:18351673
- ptmab (prothymosin alpha b): (Larval:Protruding-mouth, RNA in situ) PMID:18351673
- ptprn2l (protein tyrosine phosphatase receptor type N2, like): (Larval:Protruding-mouth, RNA in situ) PMID:16603149
- ran (RAN, member RAS oncogene family): (Larval:Protruding-mouth, RNA in situ) PMID:26864484
- rbpms2a (RNA binding protein, mRNA processing factor 2a): (Pharyngula:Prim-25, RNA in situ) PMID:23785151; (Pharyngula:Prim-15, RNA in situ) PMID:23785151; 1 more
- rbpms2b (RNA binding protein, mRNA processing factor 2b): (Pharyngula:Prim-25, RNA in situ) PMID:23785151; (Larval:Protruding-mouth, RNA in situ) PMID:23785151; 1 more
- rxfp2l (relaxin family peptide receptor 2, like): (Larval:Protruding-mouth, RNA in situ) PMID:26173401
- sb:cb8 (sb:cb8): (Hatching:Pec-fin, RNA in situ) PMID:16603149
- scn1lab (sodium channel, voltage-gated, type I like, alpha b): (Larval:Protruding-mouth, RNA in situ) PMID:20484654
- scrt1a (scratch family zinc finger 1a): (Larval:Protruding-mouth, RNA in situ) PMID:30684501
- siah2l (seven in absentia homolog 2 (Drosophila)-like): (Larval:Protruding-mouth, RNA in situ) PMID:12915316
- slc6a4b (solute carrier family 6 member 4b): (Larval:Protruding-mouth, RNA in situ) PMID:18839395
- slit2 (slit homolog 2 (Drosophila)): (Hatching:Long-pec, RNA in situ) PMID:33994352; (Pharyngula:Prim-25, RNA in situ) PMID:33994352
- sox2 (SRY-box transcription factor 2): (Larval:Protruding-mouth, immunohistochemistry) PMID:19344499; (Larval:Day 5, RNA-seq) PMID:35390279
- sox4a (SRY-box transcription factor 4a): (Hatching:Long-pec, RNA in situ) PMID:25557621
- sox4b (SRY-box transcription factor 4b): (Larval:Protruding-mouth, RNA in situ) PMID:25557621; (Hatching:Long-pec, RNA in situ) PMID:25557621
- src (SRC proto-oncogene, non-receptor tyrosine kinase): (Larval:Protruding-mouth, RNA in situ) PMID:16603149
- tenm3 (teneurin transmembrane protein 3): (Larval:Day 5, RNA in situ) PMID:24183672; (Larval:Protruding-mouth, RNA in situ) PMID:30914911; 2 more
- tenm4 (teneurin transmembrane protein 4): (Larval:Protruding-mouth, RNA in situ) PMID:30914911; (Larval:Day 4, RNA in situ) PMID:30914911
- tgif1 (TGFB-induced factor homeobox 1): (Adult, immunohistochemistry) PMID:23918319
- th (tyrosine hydroxylase): (Larval:Day 5, RNA in situ) PMID:16499899; (Larval:Day 5, RNA in situ) PMID:23068565; 17 more
- tmtops2a (teleost multiple tissue opsin 2a): (Larval:Day 6, RNA in situ) PMID:23776409
- top2b (DNA topoisomerase II beta): (Larval:Day 4, RNA in situ) PMID:21610027
- tph1a (tryptophan hydroxylase 1 (tryptophan 5-monooxygenase) a): (Larval:Protruding-mouth, RNA in situ) PMID:16582438; (Larval:Day 5, RNA in situ) PMID:23068565
- trpv4 (transient receptor potential cation channel, subfamily V, member 4): (Adult, immunohistochemistry) PMID:22298338; (Adult, immunohistochemistry) PMID:21678526
- valopb (vertebrate ancient long opsin b): (Larval:Protruding-mouth, RNA in situ) PMID:18036148; (Larval:Day 4, RNA in situ) PMID:18036148
- vim (vimentin): (Larval:Day 5, immunohistochemistry) PMID:9860133
- vsx1 (visual system homeobox 1 homolog, chx10-like): (Larval:Day 5, RNA in situ) PMID:33987914
- ywhag1 (3-monooxygenase/tryptophan 5-monooxygenase activation protein, gamma polypeptide 1): (Larval:Protruding-mouth, RNA in situ) PMID:16603149
